Organism: Mus musculus
Source: Enrichr library MGI Mammalian Phenotype 2017
Set type: genes associated with a phenotype

Genes (21):
- B4gat1 (beta-1,4-glucuronyltransferase 1)
- Cav2 (caveolin 2)
- Col17a1 (collagen, type XVII, alpha 1)
- Col18a1 (collagen, type XVIII, alpha 1)
- Col4a1 (collagen, type IV, alpha 1)
- Flrt3 (fibronectin leucine rich transmembrane protein 3)
- Foxc1 (forkhead box C1)
- Fras1 (Fraser extracellular matrix complex subunit 1)
- Hspg2 (perlecan (heparan sulfate proteoglycan 2))
- Ilk (integrin linked kinase)
- Itga6 (integrin alpha 6)
- Lama2 (laminin, alpha 2)
- Lamc1 (laminin, gamma 1)
- Mmp14 (matrix metallopeptidase 14 (membrane-inserted))
- Nid1 (nidogen 1)
- Pdgfrb (platelet derived growth factor receptor, beta polypeptide)
- Pomgnt1 (protein O-linked mannose beta 1,2-N-acetylglucosaminyltransferase)
- Rtl1 (retrotransposon Gaglike 1)
- Slc31a1 (solute carrier family 31, member 1)
- Spint1 (serine protease inhibitor, Kunitz type 1)
- THUMPD3-AS1

Gene set: MP:0004272 abnormal basement membrane morphology
